MKX
Homo sapiens, Harmonizome dataset Pathway Commons Protein-Protein Interactions

mohawk homeobox. The protein encoded by this gene is an IRX family-related homeobox protein that may play a role in cell adhesion. Studies in mice suggest that this protein may be a regulator of tendon development. Two transcript variants encoding the same protein have been found for this gene.[provided by RefSeq, Jun 2011] (NCBI Entrez Gene Database, 283078)

Link: http://www.ncbi.nlm.nih.gov/gene/283078
Set type: interacting protein
Association: protein-protein associations from low-throughput or high-throughput protein-protein interaction data
Measurement: association by data aggregation

Genes (8):
GTF2A1, TBP, HSP90AA1, HSP90AB1, ELAVL1, SIN3A, GTF2B, HDAC1
